Bladder outlet obstruction
Homo sapiens, Human Phenotype Ontology gene annotations

A compression or resistance upon the bladder outflow channel at any location from the bladder neck to urethral meatus, which usually causes lower urinary tract symptoms (LUTS).

Identifier: HP:0041047
Synonyms: Obstruction of bladder outlet
Parent terms: is a Functional abnormality of the bladder

Genes with this phenotype in their diseases (1):
- BNC2 (basonuclin zinc finger protein 2): Posterior urethral valve (ORPHA:93110, frequent)
